microRNA set: regulation of sodium ion transport (GO:0002028)
Species: Mus musculus
Database: miEAA, GO Annotations indirect mature

microRNAs (89):
mmu-let-7b-5p, mmu-miR-149-5p, mmu-miR-17-5p, mmu-miR-9-5p, mmu-miR-19b-3p, mmu-miR-145a-5p, mmu-miR-3086-3p, mmu-miR-20a-5p, mmu-miR-702-3p, mmu-miR-93-5p, mmu-miR-301b-3p, mmu-miR-344d-3p, mmu-miR-1897-5p, mmu-miR-106a-5p, mmu-miR-3089-5p, mmu-miR-331-5p, mmu-miR-181b-5p, mmu-miR-362-5p, mmu-miR-5104, mmu-miR-2136, mmu-miR-146a-3p, mmu-miR-466l-5p, mmu-miR-466a-3p, mmu-miR-24-3p, mmu-miR-669f-5p,
mmu-miR-466e-3p, mmu-miR-188-5p, mmu-miR-324-3p, mmu-miR-1264-3p, mmu-miR-331-3p, mmu-miR-26a-5p, mmu-miR-218-5p, mmu-miR-5112, mmu-miR-136-5p, mmu-miR-30e-5p, mmu-miR-669f-3p, mmu-miR-486a-5p, mmu-miR-29b-2-5p, mmu-miR-381-3p, mmu-miR-130b-3p, mmu-miR-7b-5p, mmu-miR-5126, mmu-miR-328-3p, mmu-miR-410-3p, mmu-miR-5098, mmu-miR-541-5p, mmu-miR-669a-5p, mmu-miR-465a-5p, mmu-miR-669p-5p, mmu-miR-539-3p,
mmu-miR-122-5p, mmu-miR-128-3p, mmu-miR-1949, mmu-miR-486b-5p, mmu-miR-106b-5p, mmu-miR-129-5p, mmu-miR-466i-5p, mmu-miR-298-5p, mmu-miR-466d-5p, mmu-miR-669l-5p, mmu-miR-5135, mmu-miR-466d-3p, mmu-miR-297b-3p, mmu-miR-34b-5p, mmu-miR-450b-5p, mmu-miR-216b-5p, mmu-miR-467g, mmu-miR-344b-3p, mmu-miR-297a-5p, mmu-miR-1199-5p, mmu-miR-495-3p, mmu-miR-20b-5p, mmu-miR-1192, mmu-miR-1896, mmu-miR-1942,
mmu-miR-5101, mmu-miR-466n-3p, mmu-miR-875-3p, mmu-miR-3065-5p, mmu-miR-1195, mmu-miR-146a-5p, mmu-miR-3071-5p, mmu-miR-466k, mmu-miR-465b-5p, mmu-miR-465c-5p, mmu-miR-669m-3p, mmu-miR-3969, mmu-miR-344e-3p, mmu-miR-764-5p
